Organism: Mus musculus (genes given as human orthologs)
Source: Harmonizome dataset MPO Gene-Phenotype Associations
Set type: phenotype
Association: gene-phenotype associations from phenotyping studies of knockout mice
Measurement: association by various assays depending on phenotype

Genes (43):
- AR (androgen receptor)
- PAX7 (paired box 7)
- TTPA (alpha tocopherol transfer protein)
- CHAT (choline O-acetyltransferase)
- SLC6A6 (solute carrier family 6 member 6)
- WFIKKN1 (WAP, follistatin/kazal, immunoglobulin, kunitz and netrin domain containing 1)
- COL6A3 (collagen type VI alpha 3 chain)
- HOXC10 (homeobox C10)
- LDB3 (LIM domain binding 3)
- DES (desmin)
- LAMC1 (laminin subunit gamma 1)
- H6PD (hexose-6-phosphate dehydrogenase/glucose 1-dehydrogenase)
- NOTCH3 (notch receptor 3)
- CACNA2D2 (calcium voltage-gated channel auxiliary subunit alpha2delta 2)
- TCAP (titin-cap)
- WASF1 (WASP family member 1)
- SLC18A3 (solute carrier family 18 member A3)
- MTOR (mechanistic target of rapamycin kinase)
- MYH4 (myosin heavy chain 4)
- FST (follistatin)
- RRM2B (ribonucleotide reductase regulatory TP53 inducible subunit M2B)
- NF1 (neurofibromin 1)
- MTM1 (myotubularin 1)
- WFIKKN2 (WAP, follistatin/kazal, immunoglobulin, kunitz and netrin domain containing 2)
- ALS2 (alsin Rho guanine nucleotide exchange factor ALS2)
- PPARGC1A (PPARG coactivator 1 alpha)
- SCN4A (sodium voltage-gated channel alpha subunit 4)
- AGRN (agrin)
- ITGA7 (integrin subunit alpha 7)
- VEGFA (vascular endothelial growth factor A)
- COL12A1 (collagen type XII alpha 1 chain)
- RPS6KB1 (ribosomal protein S6 kinase B1)
- PLA2G6 (phospholipase A2 group VI)
- BARX2 (BARX homeobox 2)
- NDRG1 (N-myc downstream regulated 1)
- EFEMP1 (EGF-like fibulin extracellular matrix protein 1)
- NOS1 (nitric oxide synthase 1)
- TTN (titin)
- IGHMBP2 (immunoglobulin mu DNA binding protein 2)
- CLP1 (cleavage factor polyribonucleotide kinase subunit 1)
- SELENON (selenoprotein N)
- CHRNE (cholinergic receptor nicotinic epsilon subunit)
- INSR (insulin receptor)

Gene list: decreased skeletal muscle size
less than average dimensions of one or more of the muscles of the skeleton (Mammalian Phenotype Ontology, MP_0010240)
Link: http://www.informatics.jax.org/searches/Phat.cgi?id=MP:0010240
